microRNA set: RP1-86D1.5
Species: Homo sapiens
Database: miEAA, NPInter mature

microRNAs (1):
- hsa-miR-665
